Phenotype: neural tube
Species: Danio rerio
Database: ZFIN single-gene phenotypes, by affected structure or process
Description: Portion of tissue that is the cavity-containing primordium of the central nervous system, developing from the neural rod in the late segmentation period.
Identifier: ZFA:0001135
Parent terms: is a anatomical entity; is a portion of tissue
Child terms with annotated genes: posterior neural tube (13); anterior neural tube (5); midbrain hindbrain boundary neural tube (2)
Aspect: zebrafish anatomy

Genes whose perturbation gives this phenotype (113):
- ache (acetylcholinesterase (Yt blood group)): (Rohon-Beard neuron apoptotic) ache<sb55/sb55> ZDB-PUB-020107-3
- adsl (adenylosuccinate lyase): (DNA damage response increased occurrence) AB/EKW + MO1-adsl ZDB-PUB-220209-9; (neuron decreased amount) AB/EKW + MO1-adsl ZDB-PUB-220209-9
- appl2 (adaptor protein, phosphotyrosine interacting with PH domain and leucine zipper 2): (apoptotic) WT + MO1-appl2 ZDB-PUB-080506-13; (apoptotic) appl2<zf119/zf119> ZDB-PUB-080506-13
- aqb: (quality) aqb<to260b/to260b> ZDB-PUB-060503-2
- awa: (quality) awa<tm17/tm17> ZDB-PUB-060503-2
- bbs9 (Bardet-Biedl syndrome 9): (closure incomplete) WT + MO2-bbs9 ZDB-PUB-120409-16
- birc5a (baculoviral IAP repeat containing 5a): (apoptotic) WT + MO1-birc5a + MO2-birc5a ZDB-PUB-070523-24; (proliferative region decreased functionality) WT + MO1-birc5a ZDB-PUB-090330-14
- birc5b (baculoviral IAP repeat containing 5b): (proliferative region decreased functionality) WT + MO1-birc5b ZDB-PUB-090330-14
- bmp2b (bone morphogenetic protein 2b): (morphology) bmp2b<ta72a/ta72a> (TU) ZDB-PUB-970210-7
- bmp7a (bone morphogenetic protein 7a): (morphology) bmp7a<ty68a/ty68a> ZDB-PUB-970210-7
- boc (BOC cell adhesion associated, oncogene regulated): (Wnt signaling pathway decreased occurrence) boc<co24/co24>; st1002Tg ZDB-PUB-230701-32
- ccdc85b (coiled-coil domain containing 85B): (open) WT + MO1-ccdc85b ZDB-PUB-140712-15
- ccdc88c (coiled-coil and HOOK domain protein 88C): (structure, cavities) ccdc88c<bu8/bu8> ZDB-PUB-200422-183; (structure, cavities) ccdc88c<bu9/bu9> ZDB-PUB-200422-183
- cdh1 (cadherin 1, type 1, E-cadherin (epithelial)): (cell mislocalised) cdh1<dtv43/dtv43> ZDB-PUB-970210-4
- cdh2 (cadherin 2, type 1, N-cadherin (neuronal)): (cell increased amount) cdh2<fr7/fr7> ZDB-PUB-020716-24; (plasma membrane region mislocalised) cdh2<m117/m117> ZDB-PUB-180615-13; (spatial pattern) cdh2<m117/m117> ZDB-PUB-180615-13; 6 more
- cdk1 (cyclin dependent kinase 1): (mitotic S phase decreased occurrence) cdk1<tju1/tju1> (TU) ZDB-PUB-210410-2
- cdk10 (cyclin dependent kinase 10): (neuron decreased amount) as8Tg + MO1-cdk10 + MO4-tp53 ZDB-PUB-130816-36
- cdon (cell adhesion associated, oncogene regulated): (Wnt signaling pathway decreased occurrence) cdon<co1019/co1019>; st1002Tg ZDB-PUB-230701-32
- cdx4 (caudal type homeobox 4): (dorsal region decreased amount) cdx4<ch107/ch107> ZDB-PUB-210815-1
- cenpw (centromere protein W): (cell decreased amount) WT + MO2-cenpw ZDB-PUB-110816-18; (decreased size) WT + MO2-cenpw ZDB-PUB-110816-18
- cep120 (centrosomal protein 120): (cilium decreased length) WT + MO1-cep120 ZDB-PUB-141102-1
- cfap298 (cilia and flagella associated protein 298): (bilateral symmetry) cfap298<tm304/tm304> ZDB-PUB-070629-15
- chd8 (chromodomain helicase DNA binding protein 8): (migratory neural crest cell decreased amount) chd8<sa19827/+>; w37Tg (AB) ZDB-PUB-221115-77; (migratory neural crest cell spatial pattern) chd8<sa19827/+>; w37Tg (AB) ZDB-PUB-221115-77
- chrd (chordin): (decreased size) chrd<tm84/tm84> ZDB-PUB-970210-8; (decreased size) chrd<tt250/tt250> ZDB-PUB-970210-8
- chrnd (cholinergic receptor nicotinic delta subunit): (quality) chrnd<tj19d/tj19d> ZDB-PUB-060503-2; (morphology) chrnd<tj19d/tj19d> ZDB-PUB-970210-34
- crb2a (crumbs cell polarity complex component 2a): (apical junction complex structure) crb2a<m289/m289> (AB) ZDB-PUB-080722-12
- ctnnb2 (catenin, beta 2): (distended) WT + MO1-ctnnb2 ZDB-PUB-060313-12
- cyfip2 (cytoplasmic FMR1 interacting protein 2): (quality) cyfip2<tr230b/tr230b> ZDB-PUB-060503-2; (quality) cyfip2<ta229f/ta229f> ZDB-PUB-060503-2
- cygb1 (cytoglobin 1): (dorsal side decreased amount) cygb1<sud20/sud20> (RW) ZDB-PUB-201229-21
- dem: (quality) dem<m790> (AB) ZDB-PUB-060503-2
- disp1 (dispatched RND transporter family member 1): (quality) disp1<ty60/ty60> ZDB-PUB-060503-2; (decreased thickness) disp1<tf18b/tf18b> ZDB-PUB-970210-21; (quality) disp1<th6/th6> ZDB-PUB-060503-2; 6 more
- dnaaf11 (dynein axonemal assembly factor 11): (cilium functionality) dnaaf11<fa20r/fa20r> ZDB-PUB-090429-9
- dync2i2 (dynein 2 intermediate chain 2): (curved ventral) AB + MO1-dync2i2 ZDB-PUB-200625-4
- dzip1 (DAZ interacting zinc finger protein 1): (quality) dzip1<tm79a/tm79a> ZDB-PUB-060503-2; (quality) dzip1<ts294e/ts294e> ZDB-PUB-060503-2
- enpp1 (ectonucleotide pyrophosphatase/phosphodiesterase 1): (calcified) enpp1<hu4581/hu4581> ZDB-PUB-140608-4
- epb41l5 (erythrocyte membrane protein band 4.1 like 5): (neuroblast (sensu Vertebrata) mislocalised) epb41l5<rw306/rw306>; rw0Tg ZDB-PUB-110131-12
- esco2 (establishment of sister chromatid cohesion N-acetyltransferase 2): (apoptotic process increased process quality) esco2<hi2865Tg/hi2865Tg> ZDB-PUB-150606-7
- fbxl18 (F-box and leucine rich repeat protein 18): (morphology) WT + MO1-fbxl18 + MO5-tp53 ZDB-PUB-170622-11
- fgfbp1a (fibroblast growth factor binding protein 1a): (apoptotic) y1Tg + MO1-fgfbp1a ZDB-PUB-100420-39
- fkrp (fukutin related protein): (disorganized) AB + MO1-fkrp ZDB-PUB-080515-15
- foxh1 (forkhead box H1): (quality) foxh1<ty68b/ty68b> ZDB-PUB-060503-2
- fto (FTO alpha-ketoglutarate dependent dioxygenase): (cilium disorganized) AB/TL + MO1-fto ZDB-PUB-140415-24
- gas2l3 (growth arrest specific 2 like 3): (asymmetrical) AB + MO1-gas2l3 ZDB-PUB-140819-3; (decreased width) AB + MO1-gas2l3 ZDB-PUB-140819-3
- gata5 (GATA binding protein 5): (malformed) WIK + CRISPR4-gata5 ZDB-PUB-220514-8; (malformed) WIK + CRISPR4-gata5 + CRISPR5-gata5 + CRISPR6-gata5 ZDB-PUB-220514-8
- gli1 (GLI family zinc finger 1): (quality) gli1<ts269/ts269> ZDB-PUB-060503-2; (quality) gli1<tm276b/tm276b> ZDB-PUB-060503-2; (quality) gli1<te370a/te370a> ZDB-PUB-060503-2
- gli2a (GLI family zinc finger 2a): (quality) gli2a<ty119/ty119> ZDB-PUB-060503-2
- glra4a (glycine receptor, alpha 4a): (decreased amount) WT + MO1-glra4a ZDB-PUB-180728-2
- glw: (decreased width) glw<b871/b871> ZDB-PUB-061227-7
- golgb1 (golgin B1): (cilium assembly process quality) golgb1<bsl077/bsl077> ZDB-PUB-170527-6; (has fewer parts of type neural tube cilium) WT + MO2-golgb1 ZDB-PUB-170527-6; (cilium increased length) WT + MO1-golgb1 ZDB-PUB-170527-6; 5 more
- grk3 (G protein-coupled receptor kinase 3): (decreased amount) grk3<i283/i283> ZDB-PUB-160427-5
- h3-3a (H3.3 histone A): (dorsal region necrotic) h3f3a<db1092/db1092> ZDB-PUB-121012-9; (dorsal region necrotic) h3f3a<db1092/+> ZDB-PUB-121012-9
- has2 (hyaluronan synthase 2): (epithelium duplicated) WT + MO1-has2 ZDB-PUB-070330-43
- hmx4 (H6 family homeobox 4): (closure incomplete) AB + MO1-hmx4 + MO2-hmx4 + MO4-tp53 ZDB-PUB-110519-31
- hspb7 (heat shock protein family B (small) member 7): (malformed) WIK + CRISPR1-hspb7 + CRISPR2-hspb7 + CRISPR3-hspb7 ZDB-PUB-220514-8; (malformed) WIK + CRISPR2-hspb7 ZDB-PUB-220514-8
- htt (huntingtin): (disorganized) AB + MO1-htt ZDB-PUB-120406-1; (neuroepithelial cell disorganized) AB + MO1-htt ZDB-PUB-120406-1; (shape) AB + MO1-htt ZDB-PUB-120406-1
- ift172 (intraflagellar transport 172): (axoneme absent) WT + MO1-ift172 ZDB-PUB-090616-55; (axoneme absent) ift172<hi2211Tg/hi2211Tg> ZDB-PUB-090616-55
- ift57 (intraflagellar transport 57 homolog (Chlamydomonas)): (axoneme absent) ift57<hi3417Tg/hi3417Tg> ZDB-PUB-090616-55; (axoneme absent) WT + MO3-ift57 ZDB-PUB-090616-55
- ift88 (intraflagellar transport 88 homolog): (axoneme absent) WT + MO3-ift88 ZDB-PUB-090616-55; (lacks all parts of type neural tube axoneme) ift88<tz288/tz288> ZDB-PUB-131108-24; (axoneme absent) ift88<tz288/tz288> ZDB-PUB-090616-55
- ik (IK cytokine): (dorsal region increased amount) ik<zf3518/zf3518> ZDB-PUB-210402-1
- jmjd6 (jumonji domain containing 6, arginine demethylase and lysine hydroxylase): (morphology) WT + MO2-jmjd6 ZDB-PUB-041008-11
- kank3 (KN motif and ankyrin repeat domains 3): (has extra parts of type central canal) WT + MO1-kank3 ZDB-PUB-120306-19; (cell disorganized) WT + MO1-kank3 ZDB-PUB-120306-19; (malformed) WT + MO1-kank3 ZDB-PUB-120306-19
- kif11 (kinesin family member 11): (has extra parts of type radial glial cell) kif11<hi3112aTg/hi3112aTg> ZDB-PUB-140224-32; (apoptotic process increased process quality) kif11<hi3112aTg/hi3112aTg> ZDB-PUB-140224-32
- lamb1a (laminin subunit beta 1a): (laminin complex decreased amount) lamb1a<s804/s804>; s854Tg ZDB-PUB-130709-51
- lmo2 (LIM domain only 2 (rhombotin-like 1)): (malformed) WIK + CRISPR3-lmo2 ZDB-PUB-220514-8; (malformed) WIK + CRISPR2-lmo2 + CRISPR3-lmo2 + CRISPR4-lmo2 ZDB-PUB-220514-8
- lzic (leucine zipper and CTNNBIP1 domain containing): (dorsal region degenerate) WIK/AB + MO1-lzic ZDB-PUB-050607-10; (dorsal region degenerate) WIK/AB + MO2-lzic ZDB-PUB-050607-10
- map1b (microtubule-associated protein 1B): (increased width) AB + MO2-map1b ZDB-PUB-160120-3; (closure) AB + MO2-map1b ZDB-PUB-160120-3; (closure) AB + MO1-map1b ZDB-PUB-160120-3; 1 more
- marcksl1a (MARCKS-like 1a): (duplicated) WT + MO1-marcksl1a ZDB-PUB-160825-7
- marcksl1b (MARCKS-like 1b): (duplicated) WT + MO2-marcksl1b ZDB-PUB-160825-7
- mib1 (MIB E3 ubiquitin protein ligase 1): (morphology) mib1<unspecified> ZDB-PUB-070210-29
- mphosph10 (M-phase phosphoprotein 10 (U3 small nucleolar ribonucleoprotein)): (cell population proliferation increased occurrence) mphosph10<zju10/zju10> ZDB-PUB-190219-8
- ndr1 (nodal-related 1): (open) ndr1<cz35/cz35> ZDB-PUB-121206-27; (open) ndr1<cz35/cz35> ZDB-PUB-151104-3; (open) ndr1<cz35/cz35>; c162Tg ZDB-PUB-121206-27
- neo1a (neogenin 1a): (duplicated) AB + MO2-neo1a ZDB-PUB-190811-5; (unlumenized) WT + MO2-neo1a ZDB-PUB-040415-3
- nipblb (NIPBL cohesin loading factor b): (apoptotic process increased occurrence) AB + MO3-nipblb ZDB-PUB-150725-3; (apoptotic) AB + MO3-nipblb ZDB-PUB-131119-22
- pals1a (protein associated with LIN7 1, MAGUK p55 family member a): (spatial pattern) pals1a<m520/m520> ZDB-PUB-180615-13; (malformed) pals1a<m520/m520> ZDB-PUB-081001-10
- pard3ab (par-3 family cell polarity regulator alpha, b): (centrosome mislocalised) AB + MO1-pard3ab ZDB-PUB-100211-20
- pard6gb (par-6 family cell polarity regulator gamma b): (malformed) pard6gb<s441/s441> ZDB-PUB-081001-10; (spatial pattern) pard6gb<fh266/fh266> ZDB-PUB-180615-13
- pcdh10a (protocadherin 10a): (dorsal region absent) pcdh10a<co1000/co1000> ZDB-PUB-180401-3; (dorsal region decreased amount) pcdh10a<co1000/co1000> ZDB-PUB-180401-3
- pgap3 (post-GPI attachment to proteins phospholipase 3): (malformed) AB + MO1-pgap3 + MO4-tp53 ZDB-PUB-200731-13
- plk1 (polo-like kinase 1 (Drosophila)): (cilium decreased amount) plk1<tju2/tju2> (TU) ZDB-PUB-190110-6; (cilium assembly decreased occurrence) plk1<tju2/tju2> (TU) ZDB-PUB-190110-6
- polr1a (RNA polymerase I subunit A): (apoptotic) polr1a<hi3639Tg/hi3639Tg>; ir937Tg ZDB-PUB-150429-13
- porcn (porcupine O-acyltransferase): (shortened) TL + MO1-porcn ZDB-PUB-120227-12
- rad21a (RAD21 cohesin complex component a): (pigmentation increased occurrence) rad21a<nz171/nz171> ZDB-PUB-151001-6; (pigmentation increased occurrence) WT + MO2-rad21a ZDB-PUB-151001-6
- rest (RE1-silencing transcription factor): (wholly ventralized) WT + MO1-rest ZDB-PUB-100211-3
- rgma (repulsive guidance molecule BMP co-receptor a): (duplicated) AB + CRISPR1-rgma + CRISPR2-rgma ZDB-PUB-190811-5; (duplicated) AB + MO2-rgma ZDB-PUB-190811-5
- rnf152 (ring finger protein 152): (decreased width) WT + MO1-rnf152 ZDB-PUB-171226-2
- rras (RAS related): (split bilaterally) WT + MO1-rras ZDB-PUB-180518-6
- rsph9 (radial spoke head component 9): (axoneme structure) WT + MO3-rsph9 ZDB-PUB-161001-5
- satb2 (SATB homeobox 2): (decreased amount) satb2<svn1/svn1> ZDB-PUB-211022-41
- scinlb (scinderin like b): (apoptotic) WT + MO2-scinlb ZDB-PUB-090819-3
- scrib (scribble planar cell polarity protein): (neuroepithelial cell disorganized) scrib<rw16/rw16> ZDB-PUB-110103-23; (neuroepithelial cell disorganized) WT + MO1-scrib ZDB-PUB-110103-23
- septin6 (septin 6): (cilium assembly process quality) WT + MO1-septin6 ZDB-PUB-140402-8; (cilium assembly process quality) WT + MO2-septin6 ZDB-PUB-140402-8
- shha (sonic hedgehog signaling molecule a): (decreased thickness) shha<tq252/tq252> ZDB-PUB-970210-21
- si:ch211-185a18.2 (si:ch211-185a18.2): (cilium absent) si:ch211-185a18.2<i264/+>; si:ch211-185a18.2<i265>; si:ch211-185a18.2<i262/+> ZDB-PUB-111114-3
- smc1a (structural maintenance of chromosomes 1A): (apoptotic process increased occurrence) AB + MO1-smc1a ZDB-PUB-150725-3; (apoptotic process increased occurrence) AB + MO1-smc1a + MO4-tp53 ZDB-PUB-150725-3
- smo (smoothened, frizzled class receptor): (absent) smo<hi1640Tg/hi1640Tg> ZDB-PUB-160427-5
- sulf1 (sulfatase 1): (smoothened signaling pathway decreased process quality) WT + MO5-sulf1 ZDB-PUB-140403-4
- tdgf1 (teratocarcinoma-derived growth factor 1): (morphology) tdgf1<tz257/tz257> ZDB-PUB-140428-1; (cell division cellular spatiotemporal quality) tdgf1<tz257/tz257>; knu3Tg ZDB-PUB-140428-1; (morphology) tdgf1<tz257/tz257>; knu3Tg ZDB-PUB-140428-1
- tem: (quality) tem<m657> (AB) ZDB-PUB-060503-2
- tert (telomerase reverse transcriptase): (closure incomplete) tert<hu3430/hu3430> (AB) ZDB-PUB-130201-19
- tgfb2 (transforming growth factor, beta 2): (morphology) WT + MO2-tgfb2 + MO5-tp53 ZDB-PUB-170622-11
- tle3a (TLE family member 3, transcriptional corepressor a): (morphology) WT + MO2-tle3a + MO5-tp53 ZDB-PUB-170622-11
- top2a (DNA topoisomerase II alpha): (apoptotic) top2a<cz4/cz4> (AB) ZDB-PUB-090424-16; (mitotic S phase decreased occurrence) top2a<tju145/tju145> (TU) ZDB-PUB-210410-2
- unm_b896: (decreased width) unm_b896<b896/b896> ZDB-PUB-061227-7
- unm_b953: (decreased width) unm_b953<b953/b953> ZDB-PUB-061227-7
- unm_tm126: (quality) unm_tm126<tm126> ZDB-PUB-060503-2
- unm_tn222: (quality) unm_tn222<tn222> ZDB-PUB-060503-2
- unm_ts40: (quality) unm_ts40<ts40> ZDB-PUB-060503-2
- unm_tu227: (morphology) unm_tu227<tu227/tu227> ZDB-PUB-970210-34; (quality) unm_tu227<tu227> ZDB-PUB-060503-2
- unm_tv53: (quality) unm_tv53<tv53> ZDB-PUB-060503-2
- utp3 (UTP3 small subunit processome component): (cell population proliferation increased occurrence) utp3<zju8/zju8> ZDB-PUB-190219-8
- vangl2 (VANGL planar cell polarity protein 2): (increased width) vangl2<tk50f/tk50f> ZDB-PUB-060124-10; (increased thickness) vangl2<tk50f/tk50f> ZDB-PUB-060124-10; (quality) vangl2<tk50f/tk50f> ZDB-PUB-060503-2
- wdr43 (WD repeat domain 43): (necrotic) wdr43<tft001/tft001> ZDB-PUB-140410-25; (necrotic) WT + MO1-wdr43 ZDB-PUB-140410-25
- zic2a (zic family member 2 (odd-paired homolog, Drosophila), a): (malformed) WT + MO3-zic2a ZDB-PUB-070122-30

Further genes annotated to more specific terms (11):
adgra2, brd2a, cdx1b, fbxo5, fgf8a, grhl3, itga5, macroh2a2, poc1b, sox2, trappc11
